Organism: Homo sapiens
Source: GTRD 20.06 (part 3 of 4)
Method: at least one ChIP-seq meta-cluster of the factor in the promoter, -1000 to +100 bp from the transcription start site

Bound genes, continued:
P2RY8, DRC3, SCN1A, SLC25A3, ZNF277-AS1, TFPT, ENSG00000258957, MRPL51, MRC1, NEMP2-DT, EIF3L, ENSG00000181135, SYK, RAB12, TRAF3IP2, HPS6, SPART, AC127024.2, STX6, LINC00427, CCNG1, TLE4, LTV1, AC091045.1, REX1BD,
PPIA, HOXB5, AC106739.1, MAP3K10, FSIP1, TM2D1, RPL10AP9, ENSG00000255968, RER1, SENP6, SCAF1, MARF1, CRYZ, MTURN, CLK3, PPIH, ZNF581, MRPS33, WNT11, TMEM14B, ENSG00000248015, AL133346.1, EEIG2, SNX4, AADACP1,
AC025465.1, LINC01775, RAB29, ZFP36L1, AL356309.2, INSIG1, GOLGA8B, ENSG00000226200, ENSG00000260233, CTR9, MINDY2-DT, SPART-AS1, SNORD116-19, SHCBP1, RNU6-436P, SPECC1L, PCYOX1, ENSG00000229140, MAFF, MT1F, NMNAT1, TAF1A-AS1, ZNF770, ITPR3, ANXA7,
ENSG00000279407, ENSG00000271888, ENSG00000259132, RERGL, ENSG00000272969, ETFRF1, AL121809.2, PARP6, CHD7, CIAO2B, AC027644.3, RAD9B, ENSG00000249786, UBA5, ARAP3, MBOAT7, ENSG00000261553, AC011466.1, RHOG, TIGD5, ZNF414, MICU1, FLT4, RAD23A, CATSPERG,
ABCC1, MIB2, NDUFAF4, RGSL1, BCDIN3D-AS1, DNAJC2, FAM178B, TMEM35B, POU3F2, DUS3L, LOC100128059, ABCA5, MCC, TSPAN1, GTF3C2-AS2, AL672277.1, RRP8, ENSG00000262660, MMP8, TMEM123-DT, FAM110A, CD72, DYNLT2B, BIN1, LINC02889,
ORAI2, HSP90AB1, AC011005.4, PHLDA1, MZT1, RSPH3, H2BC11, SRSF7, LOC124901449, PRKCI, EPB41L5, BOD1L1, SLA, ENSG00000236445, KASH5, BLOC1S5-TXNDC5, PIGG, AHSA1, MCPH1, AC078929.1, HEXIM1, YAF2, ENSG00000280406, GALNT2, ENSG00000227832,
IRF2BP1, LINC01267, PLOD1, DNM3, OIP5, MRPL35, SMCR2, SRRM1, ACVR1C, TRNAU1AP, AC117383.1, TARBP1, ENSG00000273571, ZC3H15, AC002472.1, NOL8, ZSWIM6, BRF1, ECI2-DT, ENSG00000248538, PFKP, EMID1, ARHGEF12, VPS33B, TSLIG3C,
ENSG00000256028, OLFML3, SNHG29, ENSG00000217135, LINC00540, ENSG00000277782, SLC49A3, RN7SL181P, RGP1, TNS3, MIR4742, AC090587.2, AC009487.1, BEST4, AC144833.1, ENSG00000260608, ALCAM, ENSG00000261575, CRTC1, ZSCAN21, KRT8, SRGAP2, MAPK9-DT, DAND5, GTF2IRD1,
NEK2, AC069234.4, ENSG00000202344, SDF2L1, BOD1, AC016405.2, ENTPD8, ABCA4, DHX8, CEP85L, CCT4, MIR3646, RBAK, VPS41, S100A16, ENSG00000279602, PRSS3P3, TMEM151A, ENSG00000272647, FECH, MIR142HG, BABAM2, ZC3H12A, XYLT1, RNF157,
ENSG00000236107, MIR6128, SERINC5, USP54, TTC27, LINC01988, ATP5PD, AC145285.3, ZBTB8A, GSTO2, METTL13, SND1, NSL1, CCND2, LOC285638, CFDP1, SIPA1L1-AS1, ZNF395, CARD19, USP3, PTPRCAP, SLC2A8, LINC02482, ENSG00000267737, NOMO1,
RPS7, MTCL1, PTK2, AC127002.2, IRAK1, LRRC75B, ALDH18A1, BMP8B, ASB7, RN7SL434P, ENSG00000260282, H3C10, IL33R, ENSG00000229155, TIPE2, RNF24, OPA3, EME2, AC005070.3, ENSG00000249540, LOC124903398, SLC23A2, ENSG00000253120, FKRP, NALF1,
GALM, AP001596.1, ABCA15P, ZNF485, ZNF442, SOX18, NDUFV2, NOM1, BUB3, NUDT9, YWHAQ, MIR4999, NTN1, VTA1, LOC124900263, TMEM64, NDUFAF6, BCL6, GRID2IP, NUP188, IVNS1ABP, HCG9, ITPK1, ETS2, PAAF1,
EVI5L, OLFML2A, YWHAZ, ENSG00000230385, ANKRD27, ENSG00000242387, AQP7, PRORP, CCNI2, ACTL6A, KIAA1614, AMT, ENSG00000269181, HPX, ZNF507, ENSG00000276784, TMEM38A, RNA5SP228, LINC01516, GPS2P2, CAV2-DT, RRS1, KDM8, TTF2, AC012313.7,
LOC100996437, SKIC2, ELOVL5, CTSS, RNF5, RPL6, TEAD2, MAP4, ASPH, MIR3119-2, FBXW11, AHCYP7, R3HDM2, MTND5P11, RAB11FIP1, MUC5B, ENSG00000267751, CAMSAP1, KRT18, HYKK, NEK11, KPTN, ERAP2, OLFM1, CPEB1,
SGCE, AC015912.3, ATXN3, ZDHHC12, HNRNPH3, RPL31P43, ACBD5, AC010327.5, AMPH, SAXO2, SDHAF1, EMC3, RNF183, ARHGEF7, TOP3B, DGAT2-DT, DENND5B, TNNI3, ZNF700, RPUSD1, PPFIA3, MT-TW, BTBD19, RABGEF1, PGLYRP4,
LYL1, AC025437.5, AC005546.1, LRP6, AC090970.2, ITGA9-AS1, ATG3, RASGEF1C, DDX46, SYTL2, AC008063.2, CAPN7, DDX18, NUSAP1, PPIL2, ARL5A, PHACTR3, SAFB2, ENSG00000275033, ENSG00000228015, TNNC1, MIR3121, MIR4512, RASAL2, ENSG00000261459,
ENSG00000275693, CNOT9, NADK, ZCWPW1, AC005379.1, PHLDB1, ADAMTS4, NOP2, DNALI1, RPS23P10, ENSG00000253633, ADH7, MTREX, LINC02099, LSM5, ZBED5-AS1, RN7SL499P, ENSG00000268983, ZNF850-DT, AFF1, HEATR3, CBX3P2, ANG, BRD2, LOC101927572,
SPINDOC, CCM2, ZDHHC1, DYRK3, HLCS-AS1, PKMYT1, CLIP2, BICRAL, COASY, SERTAD3, PPEF1, CRYBB2P1, TBC1D2, NFKB2, TATDN1, SLC25A44, BOLA1, IZUMO1, MIR4322, ENSG00000215464, AC068987.3, C19orf48P, RBM25, CRYZL1, ARK2N,
AHI1-DT, ENSG00000261067, RAP1B, EIF3G, TCP1, CYSRT1, AC000035.1, ENSG00000243024, ALX4, PEMT, PEX14, AC118344.1, COX6C, TTC21B, CDK5RAP1, C1QBP, SLC30A6, NFE4, AL365436.2, TICAM1, GUCD1, CHD8, SLC41A1, AGPAT4, CENPBD1P,
SNRPB2, AC138932.5, ENSG00000267265, ABHD12, AC099329.1, ZNF180, NIFK-AS1, PXT1, TNFRSF1A, PPP4R1, RN7SL77P, AMOTL2, JRKL, LOC105373223, DPP4, ANAPC2, MASCRNA, RPS3A, RACGAP1, VPS51, ALAS1, MAP7D1, FOXA3, BTG3, PPAN-P2RY11,
AANAT, RNU6-244P, ENSG00000215483, ATAT1, ENSG00000279524, TTC33, DUSP7, KCNN3, MRPS14, HIVEP2, TRAPPC14, UVSSA, MUL1, AC008622.2, ENSG00000234476, ENSG00000270136, TACC1, MAFK, ASCC1, ENDOG, SDC1, AP000915.2, TRAPPC5, CREBBP, NEDD4L,
GINS2, KRT80, ZNF213-AS1, PARP2, ENSG00000267322, SEC14L1, TTC6, GDF15, AC239868.3, TMEM221, H4C2, VCP, RCCD1, NAP1L5, HM13, ENSG00000251333, PRDM10-DT, MRPL57, AJ003147.1, MIR4727, PPP3CB-AS1, PATL1-DT, SWT1, CEP295, FNBP4,
CEMIP, EEF1A1P23, CIMAP1A, ACTR3C, ANKRD45, HCG27, ENSG00000280331, MS4A2, RPS6KC1, UBIAD1, AC034102.3, FXR2, LINC02080, RNU2-72P, PRR5, ZNF260, ENSG00000225808, SGMS1, LGR6, LOC101929566, PTPN22, BOLA2P3, ABCC3, PLPP2, NAPEPLD,
GSAP, H3-3A, ISCA1, CENATAC, ZBTB21, CCDC88B, ENSG00000261761, LYPD3, SLC35E3, ENSG00000234758, GMNN, GXYLT1, SARM1, KLF16, FKBP2, MPHOSPH9, BAIAP2L2, ABHD10, HOXB6, TMEM192, MPZL2, PHF19, TACR2, AP003555.2, ZNF12,
ENSG00000179038, ENSG00000280160, RNASEH1, LAMTOR4, HLA-E, GNB4, RASSF1, AL589739.1, GNAI2, LMAN1L, LOXL4, ENSG00000265888, UBXN7-AS1, PLXND1, DNAJB5, ENSG00000227227, UBE2E3, FBXO15, WDR36, ARID1B, LINC01585, MELTF, ENSG00000228007, IFT38, PCM1,
PRKDC, ENSG00000233975, MRPS27, RBM33-DT, CFL1, EFR3A, GPX4, LONRF1, RNA5SP104, IBA57-DT, UBP1, RHCE, NELFE, GTF2B, AL049796.1, DIP2C-AS1, AP001063.1, RN7SL3, RPS20, COL12A1, AHCYL1, NDUFS2, MCM10, LOC101927468, ANXA2R,
RABGGTA, COA8, DDI2, CEBPB-AS1, H3P41, GRPEL2, LINC02739, STAG3L4, PFDN6, BCL2, EIF1AD, ENSG00000255606, GTF2E1, AC009268.2, MIR8082, ZBTB34, CDK5RAP2, PGC, HOXC6, ANKS6, TBL1XR1, EIF3B, NARS1, LINC02709, MNT,
AGPAT3, NOLC1, GNA13, RN7SL187P, ENSG00000235944, KBTBD13, SLC25A33, DLL3, SEMA6B, ENSG00000279799, AC002310.4, SSR1, ENSG00000267736, EIF5A2, MIP, RNA5SP96, KRAS, AC008840.1, ENSG00000249494, LINC02608, ENSG00000188223, BAALC, ENSG00000280426, PGM3, AC004877.1,
PPP1R18, AL109614.1, HSD17B1-AS1, TCF7L2, SKI, PRKAB2, LINC01133, SBNO2, ENSG00000225760, LACTBL1, ZNF644, DVL2, PRDX2, PRR5-ARHGAP8, HCG15, ENSG00000234036, AC090044.1, PEPD, GAB2, MIR3913-1, SLC15A4, AC020743.3, STK40, NFATC3, PRKAR2B,
ADCY4, AP006621.1, HAGHL, TCAF1, BTBD2, AC108136.1, LAMA5, ENSG00000276058, MIR145, ENSG00000255835, ZNF425, OIP5-AS1, TAGLN, ULK3, POLG-DT, SLC24A1, CARNS1, BDH1, CHTF18, TRMU, SYCP2, SLC46A1, PRXL2C, ZNF747, SECISBP2L,
ABCD4, AL445309.1, DNAH14, LOC105372061, GALNT4, JAGN1, NDUFA6, ENSG00000231881, CIMAP3, RPL18P10, EFCAB7, MTND5P19, ENSG00000233797, FHL1P1, PPP2CB, TCEA3, FAM117A, TJP1, GNPDA1, AC104662.2, ENSG00000213747, RO60, ENSG00000254067, AL162151.1, WDR43,
UROS, PSMB1, SLC39A13, NR1H2, CAPN2, ENSG00000213033, ENSG00000281162, ENSG00000280132, PFKP-DT, TPRA1, AL358781.1, POLD2, CPPED1, LOC124900526, C12orf76, OMA1, LINC00659, ENSG00000277718, BMAL1, POLR1C, SAMD14, CGB1, TOMM20, VTRNA2-1, C11orf68,
CACNG8, ZCCHC24, CDAN1, PGPEP1, STOM, ENSG00000271991, LOC101929536, SLC8B1, NDUFAB1, KIAA1671, CYB5R4, AC010163.1, FNIP2, KREMEN1, PRRC1, ANKRD10, CCL2, HMGXB4, PLD3, ENSG00000283245, AC136475.3, BRF2, UNKL, TPCN2, RPL13A,
TGFBR3, INTS2, LINC01549, AC005606.2, AIRIM, NUP205, CIZ1, RAD23B, DAG1, CCDC134, PDE2A-AS1, ENSG00000283342, ZRANB3, ENSG00000279576, FBLN2, CFAP298, ENSG00000256206, CDC20-DT, DDX31, LOC124900325, TRBV20OR9-2, SLC39A4, FNDC3B, GADD45GIP1, RIMOC1,
AC020922.4, GMPS, PPP3CA, HSPA1L, MATCAP1, RPS27A, FAM135A, NOL9, HBP1, BBS4, AC010319.5, AP003064.1, ZEB2-AS1, AC026202.1, TGDS, ARL3, SNORD58B, ZC3H8, UXT, EI24, FOXN3, ENSG00000279684, AC073508.3, VARS1, AKNAD1,
BICRA, AC020651.1, AQP2, LINC00552, PPP1R12B, DPAGT1, MCF2L2, ATRAID, SLC25A36, HHIP, RPL28, ENSG00000280032, ERCC6, CRAMP1, SNED1, SYT11, ANKLE2, SNHG26, UNK, CEP83-DT, SCAT2, IMP4, CYB5A, CPT1A, ZCWPW2,
ARHGEF1, SNORD55, KRT40, ENSG00000218757, TRMT1L, ENSG00000253720, AC231533.1, RNU6-9, ENSG00000279937, FAM234A, ANKRD35, CDC5L, SNAP47, CYLD, DDX10, AL080313.1, CAMKK1, CYP51A1-AS1, FOSL1, FRY, SLC25A39, FCSK, AC078962.1, SPI1, ATP6AP1,
AC061975.7, INPP5B, RGS9BP, TMEM220, RABGGTB, HDGFL3, HNRNPLL, KIZ, ENSG00000224933, ERVE-5, PHC3, ENSG00000268790, ENSG00000237054, FAAP24, AGBL5-AS1, NAA60, LINC02579, CPA6, ZNF691-DT, LMO4, GYPC, EHD1, PSORS1C1, USP21, WAPL,
TMEM258, PLEKHA1, AC026495.1, AGPS-DT, MIR3936HG, IL32, SERPIND1, LCN10, NCKAP1L, HSF2BP, DSTYK, KARS1, USP38, GLRA2, STXBP5-AS1, ENSG00000259349, MARCHF9, TAF10, HEATR5A, MTMR4, FBXL13, SCARF2, SBDS, ENTREP3, VRK1,
PTPN21, PTGS1, NUCB2, ALG10B, ENSG00000237174, SPATS2L, COX16, SDC3, CNN2, GAB3, PARS2, ENSG00000270604, ABTB2, CLCF1, KLF5, GOLM2, ADAMTS6, LIAT1, DST, ENSG00000280137, CTNNAL1, LONP1, TNPO3, ZNF331, KCTD21-AS1,
MIR6737, RPL12, AC026741.1, SDR39U1, TSPO, SULT2B1, EHMT1, MPPED2, CSNK1A1, DNASE2, PLSCR2, ABHD3, RNU6-817P, SPIRE1, ENSG00000233723, C5AR2, MATN1, FAAP20, CNDP2, DTL, GALNT12, ZNF326, ENSG00000279054, DHH-AS1, ARVCF,
HAPLN2, GLUD1P2, LOC100420642, ITFG2, ZNF337, NSD1, ATP13A1, OAS3, ASB16-AS1, IGLJ5, ENSG00000253133, ATP6V0A1, NBEAL2, CAPNS1, PRMT7, SEPTIN9, SLC22A4, LCMT1-AS1, ENSG00000238066, AL356019.1, PPP4C, NR2F1, AL359182.1, TRIM9, ENSG00000279581,
ENSG00000279300, HBG2, LLPH, CHIT1, MYLK, ENSG00000234565, TLE5, ZRANB2-DT, LRRC41, ZNF22, CELF3, CIITA, LOC101929104, ZNF808, TFAM, SSR3, AGBL3, MED4, MIR190B, IL12RB1, ENSG00000224302, LRP4, RARA-AS1, TMEM265, NEMP2,
AL627171.1, KBTBD8, AMN1-AS1, TRPS1, NOP35P1, LPCAT1, PITPNM2, AC083843.2, ATP1A1, RPS25, AC007463.1, TMEM65, SMIM7, AGO3, AC000068.2, RANBP3, ENSG00000177738, PTP4A2, KLHL11, OAT, EAPP, TAF5, NDUFB2-AS1, DPRXP2, GCLM,
H4C13, AMBRA1, ST8SIA6, LINC01503, BRD3OS, ENSG00000263963, PROSER2-AS1, ENSG00000245958, STUB1, AGPAT4-IT1, SAYSD1, AC015818.2, DOC2A, ENSG00000233716, NR4A1, MIR8083, BAIAP2-DT, KLHDC4, TMEM87A, AC073283.2, ZNF491, GIT1, CIB2, RBSN, RAB5C,
SOCS2, TMEM256, FTH1, KDM4B, AC084871.1, ENSG00000232238, TBL3, SIGMAR1, RSRP1, MIR3649, MCCC1, RAE1, PEX16, VPREB1, ENSG00000270927, FASTKD4, PEX3, TFAP2A, ARF5, AC107884.2, SEPTIN2, MATN1-AS1, PLEKHG2, ENSG00000218363, RAF1P1,
MBNL1, TOB1-AS1, COX6A1, METTL14, CPSF6, PPP2R2A, CTBP1-DT, TLCD4-RWDD3, AKAP13, PLEKHH3, LOC100419755, IKBKB-DT, SHISA4, CPED1, LOC124904686, ENSG00000228829, PLEKHA3, CENPS-CORT, DONSON, DSC2, ATG10, PRCP, VIRMA-DT, MTA3, JMJD8,
SNHG7, GMPR, PDLIM2, NDUFV3, KPNB1, ENSG00000255054, ASNS, VCL, YAE1-DT, BST2, AL121845.4, TICRR, TUT4, COL6A1, AC013403.2, TAOK2, AC084876.1, KHDRBS1, TMEM158, FKBP9P1, CHPF2, AL663074.1, ENSG00000243584, AP000553.3, CPEB4,
DNAJB6, SRSF2, TESK2, ENSG00000278985, RIN2, AC048341.2, AC009486.1, RRAS2, TMEM145, TCF12, TNS2-AS1, IGLV4-60, HK1, NAIF1, MESD, SAMD3, ICAM2, PIGQ, MIR3680-1, S100PBP, ENSG00000244879, TMEM138, ENSG00000234350, IL6R, CSRP2,
FNDC3A, ZNF440, LZTFL1, TMC4, CREB3L3, CTHRC1, ARHGEF3, IER3IP1, ENSG00000230526, TIMM44, MACO1, TRIM25, C3, GNAI3, SNAI1, CRACD, ENSG00000279722, CLCN2, AL358933.1, UBA1, ZNF652-AS1, ZNF76, RPS6, SPRED2, SAMD13,
TRAM2-AS1, RHBDF1, ATF7IP, ZDHHC3, ZNF398, ZNF438, FZD2, SERBP1, AC069503.1, GIPC1, AP2A1, ENSG00000228289, OR5B19P, ABT1, PGAP6, HIBCH, MIR3181, RPS10-NUDT3, ENSG00000257275, AL513314.1, TNPO1, WDR11-DT, AL662844.4, ACOT9, CKLF,
HOXC5, AKAP1, SLC40A1, PCNP, NIPA2, TMEM68, APBA1, RBM3, NSRP1, SUSD6, PRSS29P, TOMM6, GAB1, PNKD, METTL8, CIRBP, ENSG00000228420, ZNF10, PABPC4-AS1, DTNB, STAU2, TOR3A, MICALL1, H3P25, RABL3,
CAGE1, PFKM, C1RL-AS1, BRI3, ENSG00000228782, DCAKD, APOLTP, IGF2BP3, OCEL1, OR52B1P, MAGT1, RN7SL284P, DDX52, MAP3K4, GRIN3B, SYT3, PTMA, RBKS, AL022315.1, LOC101928093, GALNS, SH3BGR, ZBTB38, AC024361.3, PSMB7,
SNAPC2, BUD13-DT, BFSP2, GLIS1, LMBR1, TMTC1, HNF1A, ABITRAM, GPR137, UNC45A, SNORA63, MAPKAP1, ARL8A, NUP85, ACOX1, KCNIP3, LLPH-DT, RABAC1, ELFN2, DNMT3B, ENSG00000251182, MYO1D, RBM4B, ENSG00000258650, RPN1,
ZNF814, GUSBP11, RPS3AP18, LINC00620, MTND2P40, STK11, SHF, PCNT, HNRNPUL2, SGTB, HOOK2, ZNF224, ENSG00000258311, RILPL1, ENSG00000231265, ENSG00000269032, FKBP10, ENSG00000229473, CTNNBL1, LOC105370787, XPO5, ACVR1, TDRKH-AS1, SLC35B1, AL158152.2,
LINC02908, NMI, RN7SL36P, AKR1A1, PCF11, LAMA4, MYOZ1, GCGR, LINC02569, ZDHHC7, LINC01526, MCTP1, DPH5, AC099794.1, PITRM1, IL5RA, ENSG00000133961, CELF2, RAB5B, ENSG00000271576, LOC124900375, DDX55, KCNT1, COPE, ALKBH6,
ZNF691, BCL6B, LOC124901355, ARRB2, PELP1-DT, CRLS1, MCL1, BKGD, ARID3B, KIF16B, ZNF561, RN7SL50P, PRKCH, KLF10, TMEM51, MEMO1, AC023078.1, KANSL1-AS1, TSHR, RNU6-1, HERC6, MADCAM1, HK2, ZNF799, ENSG00000243583,
ENSG00000214875, CATIP-AS1, PRDM1, JARID2-AS1, RNF212B, ANKRD34A, STAG3, SACM1L, NUDC, TOP6BL, C3orf86P, TDH-AS1, MIR1272, LINC01287, MLLT1, ATOH8, INO80B, HES6, LBHD1, ACY3, ENSG00000255517, PHOSPHO2, FCHO2, GATC, SORBS3,
PIH1D2, NDUFA11, SCYL3, NBPF25P, MCOLN1, TOLLIP, BSCL2, ZZZ3, SIN3B, C2orf68, MCUB, ENSG00000273291, RPL17, CALCOCO2, CDA, AJ003147.2, ATP5MC3, SPSB3, ENSG00000267395, TECR, GLUD1, ETFDH, PHB2, MEF2D, WHRN,
SIRT3, ENSG00000254552, ZSWIM4, PSMA7, MYDGF, NAGLU, FAM222A, IBA57, ENSG00000259467, ARL2BP, FBXO9, RNU6-299P, TBC1D1, ARFGAP1, AC004637.1, PSMA1, CDC42, SNRPD2, ANKRD13A, AC084024.3, ITGB1, ENSG00000255951, ZNF639, CNTNAP2-AS1, CBR3-AS1,
ENSG00000283422, NME4, MPI, MILIP, TRPM4, CALM2, LINC00964, SMIM26, ROBO4, SELENOM, KCTD18, ENSG00000224570, LINC00609, UQCR11, CRAT, ZNF100, SEC22C, LINC00310, RARA, FBXW9, ENSG00000224579, CYP4F3, GCG, RAD52, GOLPH3,
AC017015.2, INKA2, TCEA1, CAPZB, MIR7974, PURB, FLG-AS1, RNF207, CAPN12, RALBP1, GOT2, RNF112, DCUN1D5, ENSG00000270607, ENSG00000064489, HCRTR1, MARCHF10, SLC39A8, ENSG00000280053, ENSG00000257155, THG1L, MR1, CASP8, ZNF496, RIF1,
DBIL5P, GALNT5, SLC35F2, EIF1B, NFIX, AL449266.1, SWAP70, TRIR, ENSG00000223503, C15orf62, LTBP1, VPS9D1, RPS15AP1, IPO11, ENSG00000148362, WSB1, FEM1B, MOV10, ZNF213, NCK1-DT, RNU6-782P, SYTL1, ATP6V1C1, MACROD1, LRFN1,
NUP62, FBXO30, MUTYH, ZNF692, WDR33, GRINA, ENSG00000261420, ENSG00000282907, KRT18P27, MIR301B, ENSG00000216775, SGTA, RAB30, CA11, ZFPM2, ENSG00000231916, PEBP4, SIRT1, NFE2L3, EIF2D, LMO7-AS1, RNU6-1266P, PLEC, GSTK1, ZKSCAN5,
SEZ6, ZWILCH, H2AC4, PDGFRB, PGD, ENSG00000264630, ENSG00000267654, PCDH1, IKZF5, LINC00184, PSMB10, PDHA1, LDAH, KLHL20, PAK4, ZBTB48, EPS15-AS1, EPB41L4A, SPC24, ENSG00000179082, AL136115.1, WDR27, AC026803.2, COA7, TMEM246-AS1,
LRG1, TEX10, BMAL2, ENSG00000249362, CSF2, STPG3-AS1, PRMT2, ZNF394, DHX15, ARCN1, AC015795.1, MEST, LINC03008, GRK6, IL10RA, HNRNPH1, ZNF407-AS1, ATG16L1, ATG16L2, ST6GALNAC2, EPC2, LOC105376314, AC114488.3, BPGM, POT1,
ACY1, PFKFB3, RPS23, CYRIB, BRD8, IQANK1, APPL1, DAAM1, MRPL48, HYPK, ADARB1, NUTF2, ENSG00000224732, ADAM10, CNTN2, TUFM, SLC22A31, LOC105374971, SLC12A5-AS1, SLC35A5, MTPAP, NSFL1C, MRPL1, COA4, ZMYND12,
HFM1, CPOX, CCDC42, ECH1, SOCS4, DHRS12, SNHG3, TM4SF5, ACTR1A, LOC124900316, CBARP, SGSM3, SET, TXNDC5, IGSF5, CHAMP1, RNU6-1243P, DENND4C, TCP11L1, MAP4K2, IGKV2D-40, ZNF35, PAQR7, RN7SL296P, KAT8,
GDE1, ENSG00000267228, NLRP6, RECK, VILL, RPS10, ENSG00000267120, AP003555.1, LRP10, MVB12A, RNF149, PAXBP1, THAP9-AS1, LOC105373440, GOLGA3, CSNK2A1, LINC02798, LINC01562, MYB, ZHX1, LOC105371430, RASAL1, DCBLD1, CNOT2, CPAMD8,
LINC02901, C9, EFCAB8, ENSG00000122043, HSPB7, RMDN2, FAM174B, THEMIS2, PELI1, NBPF1, DGAT2L7P, GNG2, ENSG00000266774, ZNF391, COIL, NLN, CDC23, IL10RB, ELN-AS1, AC016405.1, STK10, THUMPD3, PHYHD1, SAFB, CCT6P3,
LINC02846, ENSG00000120341, LINC01398, FGD2, ENSG00000229167, TYW5, ZNF582, ADNP, TNRC18, SLC27A3, ZFYVE16, PHACTR4, TSC22D2, LINC00589, UIMC1, P3H4, Y_RNA, AK5, RNU7-160P, MTHFD1L, NUDT18, CTDSPL, MGC16275, GFPT2, PDZK1IP1,
CNTROB, MTHFR, ENSG00000230124, MOB4, ENSG00000251151, NCOA2, AHI1, HBM, AC010336.2, KRT18P20, KSR1, ICAM1, ODAD3, ENSG00000256861, PRICKLE3, ENSG00000251301, HES1, PRMT1, DCAF17, CLDN6, AL355075.1, CYP2B6, RANBP9, ENSG00000226510, PHF21A,
RENBP, CD63, TZMP1, SPRY2, TRIB2, TMEM263-DT, NR2F2-AS1, SCN4B, PATL1, RCC1, SNX10, TRIP12, RPAP2, PPP1R26, CLEC4M, MEIS1, VAMP3, SP1, L3HYPDH, TP53BP2, ENSG00000271949, TRAFD1, EXOSC9, MAPK14, RANBP6,
TRMT61A, AARS1, PAM16, TECPR2, COMT, ENSG00000249378, ENSG00000255234, FHIT, TXNIP, DNAJB11, PEAK1, RNF31, GPN3, AL162412.1, ENSG00000259242, SLC38A5, TCTN3, RHPN1, ENSG00000145979, TNRC6B, SAP18, AC015802.1, MISP3, DDR1, TNIK,
MAST2, HUS1, NDUFA8P1, ZNF426-DT, TFE3, PLXNB2, ZNF8-DT, ENSG00000245526, KLF6, AP000347.2, MIR4265, AC139149.1, SEC24D, SAG, WWTR1-AS1, ENSG00000230953, TEX41, MT-RNR2, KIF2C, AC007950.2, BANF1, ACD, TRNP1, RBM5, H3C5P,
UBE2Q2P1, AC091043.1, TIGD1, ASTE1, IL4R, ENSG00000249240, CDK17, TMOD1, NHERF2, RPLP0P10, AQP1, SEH1L, MARCHF7, SNPH, SLC6A19, ENC1, ICE1, MRPL38, FOXO3, ENSG00000219027, ROPN1L, FBXL5, KIF20A, HADH, MTUS1,
MCM2, CCDC159, RN7SL688P, AP000255.1, RN7SL525P, ENSG00000277427, GVQW3, ITGB5, HSDL2, WIPI2, RNU6-1105P, LINC02356, CHAC1, AC114489.1, PSENEN, BAIAP2, GASK1B-AS1, SNUPN, PIP5K1C, ENSG00000232298, CRPPA, PTOV1, UNC119, ETV2, AL353708.3,
ZNF831, KDM3A, ACADM, DLG4, NBEA, PIGX, LUC7L3, PIGW, MIR1205, RPL32, ARPC1B, ACTN2, CD101, TTLL1, ENSG00000260103, AC073288.2, GUSBP2, LARS2, SHLD1, ENSG00000255723, SNORC, BAD, EDARADD, TGILR, PNN,
GAS2L1, TEKT3, ENSG00000238242, LPCAT3, PPP1R8, ARHGAP28, PYCR2, CARD14, THBS1, AC124276.1, OPN3, LDLRAD3, SNHG5, ISCU, ENSG00000279257, MAPK8, ENSG00000231770, AC020765.2, BEND6, VPS13A-AS1, GGH, PIK3R2, MCRIP1, TANGO6, NPC2,
NFKBIZ, HEXA, NNT, GYS1, PHOSPHO1, NAA50P2, VAMP8, ENSG00000267446, PPP1R35-AS1, WDR81, MRPS31P5, GAPVD1, SNORA80A, NPLOC4, PTTG1IP, AC010907.2, TESK1, EXOSC2, ANKS1B, AHSA2P, FST, PVT1, CLHC1, PACC1, AC012313.9,
CLCNKB, GLUL, ENSG00000239500, CTPS2, CALM1, AC010761.2, RAB8A, PIMREG, TOMM40, ENSG00000279988, DMKN, PLXDC1, CCDC162P, POR, PTPN3, ENSG00000237517, C20orf96, LOC388282, NSMAF, AL050403.2, CEP95, RBBP4, RESF1, FOXK1, ZFAND2B,
MEIG1, SGCA, ZBTB3, HEATR1, TXNDC2, IKBKB, PRRX2-AS1, SMN2, DANCR, KPNA7, DCAF13, ANKRD63, SLC35E1, ALDOA, PPM1L, ENSG00000246851, RAI1, MAP3K4-AS1, RFX7, CCDC86P2, MORN2, LDHD, NAT14, AC068189.1, TMEM51-AS2,
NFATC2, NAA20, EIF2B5, SAMSN1, STMN3, ATP6V0E1, DHRS4-AS1, OGFOD3, MIR135B, CA14, AL354892.2, TNNI3K, RNU4ATAC17P, ZNF74, UBXN10-AS1, AC005089.1, ENSG00000251396, TMED4, WNT7A, SDC4, BMPR1B, ACADVL, L1TD1, FAM131B-AS2, SMG9,
ENSG00000224535, AC133065.1, GALNT7, EDEM3, AGPAT5, ZNF280A, SAR1A, WDR6, FBXO42, LINC02029, COMMD9, LOC124902629, TSPOAP1-AS1, NECTIN2, TEPSIN, ABCA10, MIR623, AC087521.3, SLC4A7, ECHDC1, RUSF1, LOC107986837, AC087280.2, ENSG00000227742, ENSG00000152926,
SPRTN, SYNGR2, MRTFB, ENSG00000230415, RALA, AC021549.1, LY86, MAP4K3-DT, AC010307.3, KCNH3, ENSG00000124224, ENSG00000258915, ENSG00000204188, ELF1, MLX, POGZ, SERAC1, LOC102724452, PELI3, SND1-IT1, GDF5, FOXC2, ACAP1, ZNF445, ENSG00000249210,
LOC127814295, TBC1D10A, L3MBTL2, TINF2, ZNF225, AC116366.1, PPFIBP2, VPS13B-DT, TADA3, FAM117B, ZFP36L2, LINC01291, RHOBTB1, ZFAT, CHCHD6, PSMG1, AIP, CYP2AB1P, ENSG00000225328, SYS1, ENSG00000225039, ENSG00000256514, ENSG00000263620, ZNF517, IRF9,
DPM2, H3P1, ZNF142, MPG, IL1RN, FBRS, ENSG00000249345, AC136475.5, PANK4, SMIM14-DT, RABEP2, NT5M, NBAS, AP001458.1, CCDC40, DDX17, MIR6798, CXADR, SKP1, WNT4, PPL, LARP4B-DT, PIK3IP1, CCDC82, DAB2,
TEX22, ENSG00000280671, ATP8B4, ACTN4, RAB9A, EPCIP-AS1, CHRDL2, PRMT3, NFE2L2, ALDH1A2, UBE2F, VAMP1, RN7SL555P, ENSG00000280987, AL392172.1, GBGT1, POLR3E, AL358613.2, CEP152, BRAP, RPS6KA2, CFAP206, ZNF385A, CCDC24, NID1,
ENSG00000223828, MTR, TIPE1, NTAQ1, CHCHD5, ENSG00000231961, UPF3A, GPC5, PIBF1, MPHOSPH8, DAPK2, MIR3122, MSRB1, BAZ2B, TSC22D4, BPIFB9P, LINC01690, ENSG00000278894, KAT6A, FCMR, FAABTP, CNOT4, AC006116.6, POFUT3, UBE2O,
ENSG00000257221, ENSG00000253853, ASB6, VOPP1, TPM4, LOC124900275, KDM3B, DPF1, EIF1, ITGAV, MRFAP1, IFRD2, EPHB6, HPS4, AC073046.1, ADPRHL1, ARHGAP17, CAP2, PDE6D, H2BC6, P2RY6, ZKSCAN8, ENSG00000272180, SF3A2, ZGPAT,
EXOG, ENSG00000233058, PIK3R4, PTPN1, SLC9A1, SGSH, WDR91, SH2D7, LOC101927253, JMJD6, ENSG00000249249, ENSG00000223946, ZYG11B, IGLV3-10, ARHGAP35, GRAP2, TMPRSS4, NOX4, GTF3C1, TXN, SPAG16, SYPL1, AL390719.2, WWP1, LINC01234,
PRMT5-DT, CD33, TAF1C, ENSG00000257920, TOMM7, SLK, SACK1G, MCM4, LIMCH1, AC011481.1, ILF2, AL162311.3, PDIA4, ZBTB43, TUT7, CHMP6, AC008438.2, MED22, SERINC3, BNIP2, GET4, ENSG00000264345, S100A4, NKX3-2, MACF1,
THAP7-AS1, SLC67A2, USP15, UBC, ARHGAP22, AC005757.1, RAG2, TTC32, UQCR10, RNF44, RGL3, TGM7, MIR6512, H1-6, ENSG00000278876, LUC7L2, ZNF234, AL691515.1, TUBGCP3, MANSC1, TRMT11, HAFML, LINC02897, PDK1, TMCC2,
DNAJA3, FLYWCH1, PIM1, CNKSR2, SNHG32, TNFAIP1, MORN1, GAPDHS, ENSG00000283430, ENSG00000272081, RRM2B, LOC105372990, SLC6A6, LPIN1, SCPEP1, GNRHR2, ENSG00000281348, RPH3A, ENSG00000273129, SLC25A25, AL390066.1, RPL17P8, PCDH9, CYLD-AS1, LOC124900407,
MRPS24, KISS1R, ZFX-AS1, RCC1L, CNTD1, RAPGEF6, CFAP251, MBD5, ENSG00000212555, RNF217, SNORD93, ENO3, RNU6-502P, TRAPPC11, DPP7, BCAT2, ENSG00000275784, PSMC2, IGLV1-41, TRIM32, GSPT1, LINC01003, TARS1, ENSG00000230695, SUN2,
ARHGAP5, GEMIN4, STAT5A, FBXL7, MIB1, SUB1, CCR1, CASTOR1, ENSG00000267618, POU2F2, NEURL1B, ENSG00000227036, TOR1B, ENSG00000263020, HPGD, ANKRD40, CDC45, SNORA13, SRP54, DDX3X, INTS6L-AS1, ESYT2, CTBP2, ARPP21-AS1, HES2

Factor: CHD4 (chromodomain helicase DNA binding protein 4)
